Gene set: L-leucine metabolic process
Species: Homo sapiens
Database: Harmonizome dataset GO Biological Process Annotations 2025
Link: http://amigo.geneontology.org/amigo/term/GO:0006551
Set type: biological process
Association: gene-biological process associations from curated gene annotations
Measurement: association by literature curation

Genes (7):
- BCAT1 (branched chain amino acid transaminase 1)
- BCAT2 (branched chain amino acid transaminase 2)
- HMGCL (3-hydroxy-3-methylglutaryl-CoA lyase)
- HMGCLL1 (3-hydroxy-3-methylglutaryl-CoA lyase like 1)
- IVD (isovaleryl-CoA dehydrogenase)
- MCCC1 (methylcrotonyl-CoA carboxylase subunit 1)
- MCCC2 (methylcrotonyl-CoA carboxylase subunit 2)
